cilium organization
Bos taurus, Gene Ontology annotations

A process that is carried out at the cellular level which results in the assembly, arrangement of constituent parts, or disassembly of a cilium, a specialized eukaryotic organelle that consists of a filiform extrusion of the cell surface. Each cilium is bounded by an extrusion of the cytoplasmic membrane, and contains a regular longitudinal array of microtubules, anchored basally in a centriole.

Identifier: GO:0044782
Synonyms: microtubule-based flagellum organization
Parent terms: is a organelle organization; is a plasma membrane bounded cell projection organization
Child terms with annotated genes: ciliary basal body organization (3); intraciliary transport (34); cilium assembly (240); cilium disassembly (4)
Aspect: biological process
Evidence codes: IBA biological aspect of ancestor; IEA electronic annotation; ISS sequence or structural similarity

Genes annotated directly (3):
- ROPN1 (rhophilin associated tail protein 1): involved in, ISS
- CATIP (ciliogenesis associated TTC17 interacting protein): involved in, IBA; IEA
- CFAP126 (cilia and flagella associated protein 126): involved in, ISS; IBA

Genes annotated directly: involved in, IEA (7):
- NHERF1 (NHERF family PDZ scaffold protein 1)
- RTTN (rotatin)
- WDR19 (WD repeat domain 19)
- CEP78 (centrosomal protein 78)
- TTC29 (tetratricopeptide repeat domain 29)
- TTC17 (tetratricopeptide repeat domain 17)
- PRICKLE1 (prickle planar cell polarity protein 1)

Genes annotated directly: involved in, IBA (9):
ARMC2, CIMAP3, DRC9, FAM161A, FAM161B, LOC617486, MNS1, TSGA10IP, WDPCP

Further genes annotated to more specific terms (252):
ACTR3, ADAMTS20, ADAMTS9, AHI1, ALPK1, ARL13A, ARL3, ARL6, ARMC12, ARMC9, ASAP1, ASB14, ATP6V0D1, ATP6V1D, ATXN10, AURKA, AVIL, B9D1, B9D2, BBIP1, BBS1, BBS2, BBS4, BBS7, C2CD3,
CC2D2A, CCDC13, CCDC146, CCDC15, CCDC181, CCDC28B, CCDC39, CCDC40, CCDC57, CCDC63, CCNO, CCP110, CDC14B, CEP126, CEP131, CEP162, CEP164, CEP19, CEP250, CEP290, CEP41, CEP70, CEP83, CEP89, CFAP157,
CFAP161, CFAP20, CFAP206, CFAP221, CFAP263, CFAP298, CFAP43, CFAP46, CFAP53, CFAP58, CFAP61, CFAP70, CFAP91, CFAP97D1, CIBAR1, CIBAR2, CLXN, CPAP, CPLANE1, CSNK1D, DAW1, DCDC2, DCX, DNAAF1, DNAAF10,
DNAAF11, DNAAF19, DNAAF2, DNAAF3, DNAAF4, DNAAF5, DNAAF6, DNAAF8, DNAH1, DNAH12, DNAH2, DNAH3, DNAH7, DNAI1, DNAI2, DNAI4, DNAL1, DRC1, DRC2, DRC4, DRC7, DYNC2I1, DYNC2I2, DYNC2LI1, DYNLL1,
DYNLT2B, DZIP1, DZIP1L, EHD1, EHD4, ELMOD1, ELMOD3, ENKD1, ERICH3, FAM149B1, FBF1, FBXW8, FHDC1, FOXJ1, FUZ, G3N118, GK2, GORAB, GRK2, GSN, HDAC6, HOATZ, HYLS1, IFT122, IFT140,
IFT172, IFT20, IFT25, IFT27, IFT43, IFT46, IFT52, IFT54, IFT56, IFT57, IFT70A, IFT70B, IFT74, IFT81, IFT88, INTU, IQCB1, IQUB, JHY, KCNQ1, KCTD10, KIAA0586, KIAA0753, KIF27, KIF2A,
KIF2B, KIF3B, KLC3, LCA5, LCA5L, LRGUK, LRRC23, LRRC45, LRRC46, LRRC61, MACIR, MAK, MCIDAS, MEIG1, MICALL1, MKKS, MKS1, NDUFAF2, NEDD9, NME7, NPHP3, OCRL, ODAD1, ODAD2, ODAD3,
ODAD4, PARVA, PCM1, PFN4, PIERCE1, PIERCE2, PLA2G3, PLK4, POC1A, POC1B, PTPDC1, PTPN23, RAB23, RAB34, RAB8A, RABL2B, RFX2, RILP, RILPL1, RILPL2, RP1, RP1L1, RPGR, RPGRIP1, RRP7,
RSPH1, RSPH4A, RSPH6A, RSPH9, SCLT1, SEH1L, SEPTIN2, SEPTIN7, SNAP29, SNX10, SPACA9, SPAG16, SPAG17, SPATA6, SPEF1, SPEF2, SPICE1, SSX2IP, STK36, TBC1D31, TCTN1, TCTN3, TEKT1, TEKT2, TEKT3,
TEKT4, TEKT5, TMEM107, TMEM138, TMEM17, TMEM216, TMEM231, TMEM237, TMEM67, TMEM80, TPGS1, TRAPPC14, TTBK2, TTC12, TTC8, TTLL1, TTLL8, TULP3, TXNDC15, UBXN10, VDAC3, WDR11, WDR35, WDR44, YIF1B,
ZMYND10, ZMYND12
